AV node cell to bundle of His cell signaling (GO:0086027)
Mus musculus, miEAA, GO Annotations indirect mature

microRNAs (3):
mmu-miR-216a-5p, mmu-miR-3071-5p, mmu-miR-5119
